Organism: Caenorhabditis elegans
Source: WormEnrichr library GO Biological Process 2018
Set type: genes annotated to a Gene Ontology biological process

Genes (9):
kin-2, lgl-1, acy-3, let-754, let-607, mig-5, pde-1, gsa-1, ric-8

Gene set: regulation of establishment or maintenance of cell polarity (GO:0032878)
